5Q-Syndrome
Homo sapiens, Harmonizome dataset DisGeNET Gene-Disease Associations

Link: https://www.disgenet.org/browser/0/1/0/C0740302
Set type: disease
Association: gene-disease associations curated from genetic association studies
Measurement: genetic association by data aggregation from genome-wide association and other genetic association studies

Genes (41):
ANXA5, ATOX1, ATXN1, CCR7, CD14, CD34, CD74, CSF1R, CSF2, CSNK1A1, EGR1, EPO, F2R, FGF1, FLI1, GLRA1, HMMR, HSPA4, HSPA9, IL12B, IL3, IL5, IRF1, JAK2, KITLG,
KLF1, LARP1, MECOM, MSX2, MYD88, NPM1, RARS1, RPS14, S100A8, SH3TC2, SPARC, THOP1, TP53, TRPM1, TRPM3, TTN
